Disease: primary ciliary dyskinesia 1
Species: Xenopus tropicalis
Database: Alliance of Genome Resources disease annotations
Description: A primary ciliary dyskinesia that is characterized by autosomal recessive inheritance with outer dynein arm defect and in about half of patients situs inversus and has material basis in compound heterozygous mutation in the DNAI1 gene on chromosome 9p13.
Identifier: DOID:0110594
Synonyms: CILD1; primary ciliary dyskinesia 1 with or without situs inversus
Parent terms: is a primary ciliary dyskinesia
Evidence codes: IEA electronic annotation

Associated genes (1):
- dnai1 (dynein, axonemal, intermediate chain 1): implicated via orthology, IEA based on DNAI1 (Hsa), Dnai1 (Mmu)
